# SDQR

Organism: Caenorhabditis elegans
Source: WormBase anatomy annotations

Ant. lateral interneuron, process projects into ring

Genes expressed here (45):
- acr-2 (Acetylcholine receptor subunit beta-type acr-2): WBPaper00042164
- ahr-1 (Aryl hydrocarbon receptor protein 1): WBPaper00013450
- ani-1 (Anillin-like protein 1): WBPaper00046615
- cam-1 (Tyrosine-protein kinase receptor cam-1): WBPaper00003851
- ceh-14 (LIM/homeobox protein ceh-14): WBPaper00060815
- cho-1 (High-affinity choline transporter 1): WBPaper00049020; WBPaper00060815
- dyc-1 (Dystrophin-like protein 1): WBPaper00031344
- egl-21 (Carboxypeptidase E): WBPaper00005776
- egl-6 (G-protein coupled receptors family 1 profile domain-containing protein): WBPaper00032201
- exc-7 (RRM domain-containing protein): WBPaper00058767
- flp-12 (FMRF-Like Peptide): WBPaper00024197
- fmi-1 (Cadherin EGF LAG seven-pass G-type receptor fmi-1): WBPaper00037648
- gab-1 (Gamma-aminobutyric acid receptor subunit beta): WBPaper00050266
- gcy-35 (Guanylate cyclase domain-containing protein;Soluble guanylate cyclase gcy-35): WBPaper00024211; WBPaper00024217; WBPaper00060815
- inx-7 (Innexin;Innexin-7): WBPaper00034741
- lad-2 (Ig-like domain-containing protein;Neuroglian): WBPaper00031430; WBPaper00060815
- let-7 (ncRNA): WBPaper00042278
- lgc-37 (Ligand-Gated ion Channel): WBPaper00050266
- lgc-55 (Ligand-Gated ion Channel): WBPaper00033406
- lin-14 (Protein lin-14): WBPaper00041184
- lin-39 (Homeobox protein lin-39): WBPaper00060123; WBPaper00062521
- lin-4 (ncRNA): WBPaper00041184
- lin-41 (Protein lin-41): WBPaper00042278; WBPaper00061922
- madd-2 (E3 ubiquitin-protein ligase TRIM9): WBPaper00036485
- mec-1 (BPTI/Kunitz inhibitor domain-containing protein;CRE-MEC-1 protein;Papilin): WBPaper00024622
- mpz-1 (PDZ domain-containing protein): WBPaper00028370
- nck-1 (NCK (Non-Catalytic region of tyrosine Kinase) adaptor protein family): WBPaper00038275
- npr-1 (Neuropeptide receptor npr-1): WBPaper00005512
- pig-1 (Maternal embryonic leucine zipper kinase): WBPaper00027680
- pkc-1 (Protein kinase C;Protein kinase C-like 1B): WBPaper00001919
- scc-1 (Sister chromatid cohesion protein 1): WBPaper00005937
- ser-2 (G-protein coupled receptors family 1 profile domain-containing protein;Tyramine receptor Ser-2): WBPaper00006180; WBPaper00033406
- spp-3 (Saposin B-type domain-containing protein): WBPaper00041167
- sprr-2 (Sex peptide receptor-related protein 2): WBPaper00056242
- tyra-3 (G-protein coupled receptors family 1 profile domain-containing protein): WBPaper00038234
- unc-17 (Vesicular acetylcholine transporter unc-17): WBPaper00049020
- unc-2 (Voltage-dependent calcium channel type A subunit alpha-1): WBPaper00006005
- unc-32 (V-type proton ATPase 116 kDa subunit a 1): WBPaper00004601
- unc-36 (Voltage-dependent calcium channel unc-36): WBPaper00027747
- unc-47 (Vesicular GABA transporter): WBPaper00050266 | partial, WBPaper00041608
- unc-69 (Short coiled-coil protein;Short coiled-coil protein homolog): WBPaper00027646
- unc-7 (Innexin;Innexin unc-7): WBPaper00034741
- unc-8 (Degenerin unc-8): WBPaper00060815
- unc-86 (Transcription factor unc-86): WBPaper00001357; WBPaper00060123; WBPaper00060815
- unc-9 (Innexin;Innexin unc-9): WBPaper00034741

Genes expressed here: WBPaper00060123 (19):
ceh-21, ceh-38, ceh-30, zag-1, ceh-88, ceh-20, ceh-74, ceh-39, ceh-44, ceh-100, ceh-82, ceh-58, ceh-41, ceh-89, unc-62, ceh-48, ceh-43, ceh-18, ceh-31

Identifier: WBbt:0004991
Parent terms: is a SDQ
